Organism: Arabidopsis thaliana
Source: Gene Ontology annotations
Aspect: biological process
Evidence codes: IBA biological aspect of ancestor; IGI genetic interaction; IMP mutant phenotype

Genes annotated directly (10):
- DOT2 (SART-1 family): acts upstream of or within, IMP PMID:19000164
- GRF9: acts upstream of or within, IMP PMID:22378945
- MAP65-1 (microtubule-associated proteins 65-1): acts upstream of or within, IGI with MAP65-2 PMID:22443289
- MAP65-2 (microtubule-associated protein 65-2): acts upstream of or within, IGI with MAP65-1 PMID:22443289
- MCA2 (PLAC8 family protein): acts upstream of or within, IGI with MCA1 PMID:20097794
- RAP2.11 (uncharacterized protein): acts upstream of or within, IMP PMID:22406475 | involved in, IBA
- RPN10 (regulatory particle non-ATPase 10): acts upstream of or within, IMP PMID:12671091
- RPN12a (regulatory particle non-ATPase 12A): acts upstream of or within, IMP PMID:11826296
- VPS9A (Vacuolar sorting protein 9 (VPS9) domain-containing protein): acts upstream of or within, IMP PMID:18055610
- XPL1 (S-adenosyl-L-methionine-dependent methyltransferases superfamily protein): acts upstream of or within, IMP PMID:15295103

Further genes annotated to more specific terms (132):
- RHA1
- IAA8 (indoleacetic acid-induced protein 8)
- RGF5 (root meristem growth factor)
- MYB77 (myb domain protein 77)
- AIR9 (Outer arm dynein light chain 1 protein)
- AGG2 (G-protein gamma subunit 2)
- RPT2a (regulatory particle AAA-ATPase 2A)
- ERD9 (Glutathione S-transferase family protein)
- NAC1 (NAC domain containing protein 1)
- HAE (Leucine-rich receptor-like protein kinase family protein)
- PUCHI (Integrase-type DNA-binding superfamily protein)
- TCTP (translationally controlled tumor protein)
- ILR2 (iaa-leucine resistant 2)
- LON2 (lon protease 2)
- XBAT32 (uncharacterized protein)
- CUC1 (NAC (No Apical Meristem) domain transcriptional regulator superfamily protein)
- EXO70A1 (exocyst subunit exo70 family protein A1)
- ASB1 (anthranilate synthase beta subunit 1)
- PRF3 (profilin)
- HSL2 (HAESA-like 2)
- LBD18 (LOB domain-containing protein 18)
- RCD1 (WWE protein-protein interaction domain protein family)
- ORC3 (origin recognition complex subunit 3)
- SRD2 (snRNA activating complex family protein)
- TET13 (tetraspanin13)
- PAS1 (FKBP-type peptidyl-prolyl cis-trans isomerase family protein)
- ATXR2 (histone-lysine N-methyltransferase ATXR2)
- CLE17 (CLAVATA3/ESR-RELATED 17)
- TAR2 (tryptophan aminotransferase related 2)
- LBD13 (LOB domain-containing protein 13)
- CEG (F-box and associated interaction domains-containing protein)
- TADA (tRNA arginine adenosine deaminase)
- ARABIDILLO-2 (ARABIDILLO-2)
- ATMPK13 (Protein kinase superfamily protein)
- RGF9 (root meristem growth factor)
- AT2G17500 (Auxin efflux carrier family protein)
- WPP1 (WPP domain protein 1)
- AT2G33680 (Tetratricopeptide repeat (TPR)-like superfamily protein)
- PHB3 (prohibitin 3)
- AT2G18480 (Major facilitator superfamily protein)
- RID2 (S-adenosyl-L-methionine-dependent methyltransferases superfamily protein)
- AFB3 (auxin signaling F-box 3)
- AT2G42490 (Copper amine oxidase family protein)
- PUB9 (plant U-box 9)
- NOXY2 (uncharacterized protein)
- SRO1 (uncharacterized protein)
- PIP5K2 (phosphatidylinositol-4-phosphate 5-kinase 2)
- EXPA17 (expansin A17)
- CLE16 (CLAVATA3/ESR-RELATED 16)
- GG1 (Ggamma-subunit 1)
- RAV1 (uncharacterized protein)
- AGL79 (AGAMOUS-like 79)
- AtHB23 (homeobox protein 23)
- AT3G60650 (uncharacterized protein)
- CYP38 (cyclophilin 38)
- ARABIDILLO-1 (ARABIDILLO-1)
- IPK1 (inositol-pentakisphosphate 2-kinase 1)
- PLP1 (Acyl transferase/acyl hydrolase/lysophospholipase superfamily protein)
- AMT1;1 (ammonium transporter 1;1)
- NAC6 (NAC domain containing protein 6)
- ARF19 (auxin response factor 19)
- LBD29 (lateral organ boundaries-domain 29)
- WRKY46 (WRKY DNA-binding protein 46)
- SNRK2.10 (SNF1-related protein kinase 2.10)
- AT5G43590 (Acyl transferase/acyl hydrolase/lysophospholipase superfamily protein)
- GATA23 (GATA transcription factor 23)
- NRT2.2 (nitrate transporter 2.2)
- AIR3 (Subtilisin-like serine endopeptidase family protein)
- AT1G47485 (carboxy-terminally encoded peptide protein)
- RGF1 (root meristem growth factor 1)
- ABCB19 (ATP binding cassette subfamily B19)
- LOX1 (lipoxygenase 1)
- LRS1 (Transducin/WD40 repeat-like superfamily protein)
- LAX3 (uncharacterized protein)
- NRT1.1 (nitrate transporter 1.1)
- AGB1 (GTP binding protein beta 1)
- LACS2 (long-chain acyl-CoA synthetase 2)
- CYCA2;3 (CYCLIN A2;3)
- WOX12 (WUSCHEL related homeobox 12)
- BRX (DZC (Disease resistance/zinc finger/chromosome condensation-like region) domain containing protein)
- IDA (Putative membrane lipoprotein)
- ICK1 (Cyclin-dependent kinase inhibitor family protein)
- AUX1 (Transmembrane amino acid transporter family protein)
- GN (sec7 domain-containing protein)
- CR4 (crinkly4)
- AIL6 (AINTEGUMENTA-like 6)
- AT1G72490 (uncharacterized protein)
- PFN2 (profilin 2)
- ABI4 (Integrase-type DNA-binding superfamily protein)
- AT5G47390 (myb-like transcription factor family protein)
- HB-2 (homeobox protein 2)
- NEK5 (Serine/Threonine kinase catalytic domain protein)
- NodGS (nodulin/glutamine synthase-like protein)
- NRT2:1 (nitrate transporter 2:1)
- WRKY75 (WRKY DNA-binding protein 75)
- BIG (auxin transport protein (BIG))
- AIL5 (AINTEGUMENTA-like 5)
- WOX11 (WUSCHEL related homeobox 11)
- MKK6 (MAP kinase kinase 6)
- AT1G02410 (cytochrome c oxidase assembly protein CtaG / Cox11 family)
- RGF6 (root meristem growth factor)
- AIR12 (auxin-induced in root cultures-like protein)
- AIR1 (Auxin-Induced in Root cultures 1)
- PLP5 (PATATIN-like protein 5)
- BDG1 (alpha/beta-Hydrolases superfamily protein)
- AIL7 (AINTEGUMENTA-like 7)
- NPH4 (Transcriptional factor B3 family protein / auxin-responsive factor AUX/IAA-like protein)
- RPD1 (Ubiquitin carboxyl-terminal hydrolase family protein)
- TIR1 (F-box/RNI-like superfamily protein)
- LrgB (uncharacterized protein)
- PCN (Transducin family protein / WD-40 repeat family protein)
- WAK4 (wall associated kinase 4)
- LOX5 (PLAT/LH2 domain-containing lipoxygenase family protein)
- PMT5 (polyol/monosaccharide transporter 5)
- EXPA14 (expansin A14)
- WPP3 (WPP domain protein 3)
- IAA14 (indole-3-acetic acid inducible 14)
- LBD16 (lateral organ boundaries-domain 16)
- SKP2A (F-box/RNI-like superfamily protein)
- AGL44 (AGAMOUS-like 44)
- MYB88 (myb domain protein 88)
- AT1G71090 (Auxin efflux carrier family protein)
- PRF1 (profilin 1)
- AT4G35910 (Adenine nucleotide alpha hydrolases-like superfamily protein)
- AMT1;3 (ammonium transporter 1;3)
- IAA28 (indole-3-acetic acid inducible 28)
- XIP1 (Leucine-rich repeat transmembrane protein kinase family protein)
- ASA1 (anthranilate synthase alpha subunit 1)
- AT5G66815 (uncharacterized protein)
- UTr7 (UDP-N-acetylglucosamine (UAA) transporter family)
- WPP2 (WPP domain protein 2)
- RLF (reduced lateral root formation)

GO term: post-embryonic root development
The process whose specific outcome is the progression of the post-embryonic root over time, from its formation to the mature structure.
Identifier: GO:0048528
Parent terms: is a root development; is a post-embryonic plant organ development
Child terms with annotated genes: post-embryonic root morphogenesis (80); lateral root development (131)
